Organism: Homo sapiens
Source: Enrichr library Rummagene signatures
Set type: gene sets mined from supplementary tables of open-access papers
Resource: https://rummagene.com/

Labelled down (20):
AHSG, AMBP, APOA2, ASCL1, CALCA, CGA, CYP2B6, DDC, DEFA5, GHRH, LVRN, NOTUM, OTP, PRAP1, SCGN, SLC14A1, SLC35D3, TPH1, TRH, ZPLD1

Gene set: PMC10011530-41598 2023 30765 MOESM2 ESM.xlsx-VENN ALL-LUSC Down
Study: PMC10011530
